# spastic ataxia 1

Organism: Homo sapiens
Source: Alliance of Genome Resources disease annotations
Evidence codes: IAGP association of genotype and phenotype

A spastic ataxia characterized by early-onset cerebellar ataxia, spasticity, pyramidal syndrome and peripheral neuropathy, has material basis in autosomal dominant inheritance of heterozygous mutation in the VAMP1 gene on chromosome 12p13.

Associated genes (1):
- VAMP1 (vesicle associated membrane protein 1): implicated, IAGP

Identifier: DOID:0050772
Synonyms: spastic ataxia 1, autosomal dominant; SPAX1
Parent terms: is a autosomal dominant disease; is a spastic ataxia; is a hereditary spastic paraplegia
